Factor: ceh-34 (Homeobox protein ceh-34)
Species: Caenorhabditis elegans
Database: GTRD 18.06
Method: at least one ChIP-seq meta-cluster of the factor in the promoter, -1000 to +100 bp from the transcription start site

Bound genes (212):
F56F3.10, F56F3.11, spgt-1, C51F7.4, B0495.9, emb-1, mom-1, ZK20.9, nmad-1, T21B4.t1, Y37A1B.337, Y50D4A.4, dnj-29, lin-59, eel-1, nsf-1, prp-19, ZK484.10, Y62F5A.12, T23F1.9, lev-9, T23F1.t1, anr-58, T13C5.6, K08F11.7,
rpl-18A, mir-52, ZK265.10, ain-1, K10D2.5, T02E9.23, T27A3.12, mir-56, rocf-1, F31F7.5, Y39G8B.2, F36H1.17, bop-1, K06A4.13, F17H10.8, T06C12.16, F38E11.14, ZC455.14, C26B2.11, his-3, M01F1.9, F54C9.12, rpl-15, spd-5, F59C6.19,
T21B4.19, Y37A1B.336, C37A2.t1, iff-2, C26C6.12, mir-51, WBGene00021803, bag-1, atx-2, Y43F8C.22, T15B12.t1, F09A5.11, T21B4.18, F29C4.t1, mrps-28, his-4, ska-3, cox-5A, npp-18, K11H12.12, tasp-1, T01C8.8, T02E9.24, F57B10.17, C04G6.12,
mrck-1, W06B11.7, mir-55, bet-2, rpl-3, lig-4, idhg-1, T27F7.6, swsn-3, mtcu-2, ZK994.t2, T19B4.8, K01G5.10, Y37A1B.332, sre-23, Y22D7AL.10, T27A3.9, calm-1, F13D11.13, sre-1, lem-2, rps-12, Y37A1B.333, K08F11.6, C14F11.14,
W03C9.9, mir-54, npp-6, lin-66, F58A3.6, pdtf-1, W03G11.t1, F59C6.15, F17H10.t1, ecps-1, K12H4.6, his-61, F30H5.4, larp-1, uncp-18, K06A4.t1, wip-1, fbxl-2, supr-1, akap-17A, F54E7.11, F54C9.14, B0334.12, 21ur-13616, T03F7.8,
adr-1, hsp-60, Y38F2AR.14, C04A11.t1, F31F7.6, ZK994.7, T19B4.9, drap-1, W06B11.9, cyc-2.1, F11A6.11, K11H12.8, nrde-2, scyl-1, F29B9.11, spe-48, puf-9, T23F1.t2, Y41D4A.4, tre-1, rpl-37A, F40F9.14, hach-1, rps-3A, atad-3,
Y32B12B.4, ZK643.9, pnc-1, mlcd-1, ears-2, F29C4.12, spc-1, F52D10.12, wrt-3, Y25C1A.8, eelo-2, F44E5.4, F54E7.10, jmjd-1.2, T14B4.t1, ftt-2, K05C4.2, C07H6.2, C16C10.4, dad-1, C06A1.9, Y17G9B.5, twk-5, pqn-71, rps-24,
W05B2.8, ZK484.9, unc-76, K11H12.13, ZK20.8, F32E10.10, Y41D4A.6, F11A6.13, F40F9.15, K12H4.5, his-62, rnf-121, ndua-2, T02E9.21, F59C6.18, ZC455.t1, F44E5.5, ifet-1, Y39E4B.6, T03F7.14, B0393.10, F11A6.5, rpl-35, T07H6.t2, dnj-28,
pbrm-1, pqbp-1.2, C27H5.9, F52D10.7, plrg-1, T23F1.8, F13D11.9, fld-1, cdc-48.1, serp-1.1, T02E1.9, C51F7.3
